# RNA nuclear export complex

Organism: Mus musculus
Source: Gene Ontology annotations
Aspect: cellular component
Evidence codes: IEA electronic annotation; ISO sequence orthology

A complex which usually consists of three components, e.g. in Xenopus and yeast, the export receptor CRM1 (also known as exportin 1), the Ran protein and any RNA with a nuclear export sequence (NES). The complex acts to export RNA molecules with a NES from the nucleus through a nuclear pore.

Genes annotated directly (4):
- 1700009N14Rik (RIKEN cDNA 1700009N14 gene): part of, ISO
- Ran (RAN, member RAS oncogene family): part of, IEA; ISO
- Rasl2-9 (RAS-like, family 2, locus 9): part of, ISO
- Xpo5 (exportin 5): part of, IEA; ISO

Identifier: GO:0042565
Parent terms: is a nucleocytoplasmic transport complex
